Relations of Homo sapiens CKS2 in MSigDB transcription factor motif sets, through Pathway Commons

CKS2 has its expression controlled by NRF1; PCBP1.